GO0005747 mitochondrial respiratory chain complex i
Mus musculus, miEAA, miRWalk GO mature

microRNAs (5):
mmu-miR-124-3p mmu-miR-15a-5p mmu-miR-301b-3p mmu-miR-340-5p mmu-miR-541-5p
